# TP53 (tumor protein p53) (part 9 of 11)

Organism: Homo sapiens
Source: GTRD 20.06
Method: at least one ChIP-seq meta-cluster of the factor in the promoter, -1000 to +100 bp from the transcription start site

Bound genes, continued:
AL021368.3, CHN2, TOB1, RN7SKP152, ING2, KCNH7, HNRNPH2, ADAMTS9-AS1, ENSG00000250654, NAA40, CD164, TNS2-AS1, KANK3, SBDSP1, RNU7-54P, AL691420.1, AP003396.3, IFIT2, ENSG00000227713, ACSF2, OR9L1P, GPCPD1, FBXW7, PLA2G7, NDUFA12,
TMCO6, LHFPL2, YBX2, ARPC1B, ENSG00000225496, GPR176, ZKSCAN8, ENSG00000206854, LOC124900332, DHX29, LINC02386, RPL7P24, ZNF354B, RNA5SP71, MMP17, CABLES1, ENSG00000279470, ENSG00000225401, GPAM, PPP1R8, KRT18, PNN, MIR6736, LOC124903956, RMDN1,
TMEM116, TUG1, BDNF-AS, IGHVII-60-1, ENSG00000227803, ENSG00000232220, ENSG00000269460, ENSG00000274691, GPSM2, AC073321.1, ABHD16A, NPAS3, MFSD8, CSMD2-AS1, SMIM9, KRT18P26, AL353052.2, ENSG00000237833, DCUN1D5, DHRS13, AL031848.2, ENSG00000231840, CUEDC1, AC116913.1, LINC02845,
AL445228.1, INTS6L, VPS8, ARMH3, NTRK1, ENSG00000278275, AQP1, ENSG00000279696, KIAA1191P1, PRDM5, AL365436.2, LOC124902076, ZNF25, VAC14-AS1, GAS1RR, LINC02454, CHFR, PHF7, ENSG00000236255, LOC644909, ENSG00000226048, RPS23, ZNF286A, SNORD114-12, IL17RE,
RN7SL138P, RIMOC1, TRBJ2-4, ENSG00000261779, LINC00908, MKNK1, CRTC3, GDI1, TOGARAM1, ENSG00000253971, SAT1, CEP295, TBC1D3P1-DHX40P1, TEX26-AS2, CALM1, ADAM11, PLEKHG3, LOC124901526, AC008734.2, ENSG00000253894, SEC62, AC005779.2, MAPK8, ADAM22, DLGAP1-AS6,
LINC00200, SEPTIN2P1, ENSG00000253819, RNASE9, LPP, SNRPC, SATB2-AS1, AL008723.1, IGKV1-12, CENPN, ALOX15P2, CAPZB, SASS6, DYRK1A, RN7SL600P, LINC01751, GIP, CD40, FAM20C, RPL37P19, TRIM9, NACA3P, ENSG00000248785, ZNF395, RNU4-2,
LXN, BFSP2, FBXL19-AS1, PCLO, PHF23, AC004233.1, HDAC7, QSER1, CD200R1L, SPG21, TMPRSS11F, NUP50-DT, VLDLR-AS1, DNAJC30, HADHA, LINC02324, APBA3, PDIA4, ENSG00000278953, CEP120, SPATS2, RPS24P17, ABHD8, SOD3, LRRD1,
PPP2R1B, PDZD9, ADCY7, AC022098.2, FMC1, MORC2, CAV2, FN3KRP, LINC01555, SERPINB5, HSD17B1, AKR1B15, CFP, SLC38A5, USP3-AS1, ENSG00000279320, FRMD3, TCHHL1, CCL20, ITIH5, TMED1, ENSG00000254780, PSAP, NANOS2, NWD1,
EVA1A-AS, CCDC62, MIR8062, ATP6V1G1P5, SMYD2, RPF2P1, ENSG00000268173, AL450469.1, PEX39, TPGS1, NFAM1, AC108134.2, AC008438.2, RNU6-1064P, EIF4EP4, UBB, MIR3074, ZNF792, ZBED4, LRRC73, LHFPL7, ENSG00000237126, STEAP1B-AS1, ENSG00000205794, AL121829.2,
BBS5, SNAI1, TECR, AC093904.1, CHD2, PLEKHO2, GPS1, AC003986.3, PDE4A, ENSG00000236603, ARMCX6, GTPBP8, ARL5C, SLCO3A1, ENSG00000261319, UBXN1, PHF6, ENSG00000225358, SNHG8, STON2, ARHGEF37, AC018742.1, MIR4423, UBE2S, TNPO1,
HYCC1, AL359258.2, TUB, GLMN, ZSCAN20, ENSG00000243491, EXOSC2, TMEM198, ELF2, VN1R31P, ENSG00000281881, GRK2, RNA5S6, FLI1, ENSG00000255308, ENSG00000272911, LOC101927993, WWP1, RBM39, ENSG00000227986, PIERCE2, ENSG00000258611, CCDC183, ENSG00000225851, AC124312.2,
NPIPB14P, LAMP5-AS1, TRIM59-IFT80, WNT6, PPP1R1C, NDUFS5P6, RAB29, ZCCHC17, AL352984.1, WDR59, ENSG00000228687, AC242426.2, AL078587.1, FPGT, LRRC75A, SIN3B, H3P32, RAB11FIP2, ENSG00000232855, ENSG00000269968, PRKCQ-AS1, CST4, ENSG00000279370, LRCH4, RNU6-997P,
ENSG00000214200, EDN3, ENSG00000252410, ENSG00000283627, ANXA8L1, SEC1P, ENSG00000276015, AL020997.3, TTC38, DDR2, ENSG00000226644, DSP-AS1, N4BP1, LINC01003, MTATP6P22, PTPDC1, ENSG00000228956, ENSG00000251644, AL020996.1, HAPLN1, MEGF6, H2AC16, ENSG00000203441, DHH-AS1, BANK1,
RNVU1-34, AL442071.1, PSMA3, SALRNA3, OMD, ITIH3, AC108002.1, AC099508.2, ENSG00000278650, ILF2, APOE, MIR4323, TGOLN2, MAP3K1, TMEM170A, ENSG00000233962, SAILR, ENSG00000232046, AP001999.1, TRAJ32, ENSG00000271509, COL7A1, TASOR, LIPH, AC006504.7,
MALT1-AS1, TIMM29, TMEM14C, TWIST1, RGS12, MIR219A1, RPS6KA2, CLPB, ENSG00000224366, SLC34A3, DPY30, HOMER1, ENSG00000225506, AP001432.1, ETS1, AC245187.2, ENSG00000271298, LIPT1, ENSG00000234177, TMEM178B, CCNT2, FKBP5, SNX24, PREB, AC010201.1,
GTF2IP1, MIR4425, GAL3ST2, ENSG00000250620, ENSG00000228506, ENSG00000238110, AC079070.1, ENSG00000231424, BAIAP3, RILP, ENSG00000248613, AL137009.1, MED11, LOC105379051, NHSL1, FAM131B, AC093871.1, SLC47A1, MED26, AL357673.2, GUSB, AC022201.2, HSPBAP1P1, ENSG00000279306, ZNF510,
AC022113.1, GOLGA4, LOC105372435, AC084117.1, SRPRA, TWF1, ZNF835, ENSG00000226945, AC074327.1, ENSG00000234961, ENSG00000276206, ATP5F1A, PLCH2, LOC100422399, MIR411, LINC01825, SAXO6, RNU2-70P, ROBO4, DRD3, IRAK3, NOP53-AS1, ENSG00000242267, MT-ND4, CFAP119,
IRGM, NAP1L3, GPX4, TGM2, CAMLG, SETD5, Z82244.2, BHLHE41, UTP20, ENSG00000283299, HENMT1, IPO9-AS1, MOB4, CRYZL1, SNORD49A, AP001005.3, PAN2, PPP1R14B-AS1, ENSG00000236569, ENSG00000238173, MDH1, ENSG00000258743, OR13C3, FAM156A, DRD2,
ENSG00000241350, CEACAM5, PGBD3P4, ENSG00000261487, SFTPC, RFKP6, AAMDC, DNAJC16, ATP6V1G1, ZEB1-AS1, TCEAL4, CMKLR2, AL360268.1, ENSG00000266373, ASNSP1, ANXA4, ENSG00000280266, AGBL5-AS1, ARHGAP6, MTTP, LINC01954, WDR44, CPA2, AC022966.1, SLC25A32,
CHRM1-AS1, SCARNA17, SMAGP, ENSG00000279986, ENSG00000111780, GLRA3, ENSG00000261416, EXOC5P1, SCRIB, ENSG00000228917, EMSY, ACAT2, CA3, MIR6815, AK4, AC015912.3, ENSG00000267319, ZBTB24-DT, ENSG00000258887, UGT2B4, ITPR2, CRAT, DCDC1, H2AC11, C11orf71,
TRAC, ENSG00000234360, RIPOR2, ENSG00000279361, ENSG00000269014, LHFPL5, RASSF3-AS1, AC004825.2, LOC100419679, CNTNAP1, NADSYN1, FOXL2NB, LOC105376060, AC016586.1, YEATS2, CLPP, ENSG00000233711, LOC100507562, SSU72, MGAT4B, RNU1-124P, MIR3189, SEMA6A, ENSG00000250424, HTD2,
ITPRIPL1, LTBP1, U6, GSC2, PPM1G, H1-1, ENSG00000231544, PRDM10-DT, RN7SL162P, YPEL2, ENSG00000280298, CEACAM3, INSL6, ZNF540, AC008940.1, LCP1, CNDP2, MTMR6, GOLT1B, AKR7A2, NCMAP, AP003071.1, LOC105370947, ASCC3, RNU7-124P,
AQR, BMAL2, AACSP1, E2F5, CERS1, CD300LD, IREB2, ENSG00000242198, SFI1, SYNE3-AS1, RNU6-1067P, ARNT, FUBP1, ENSG00000280347, PTPRZ1, SNORA74A, LOC100128059, ODAM, MIR4524B, ENSG00000279340, DRG1, DDX31, SOX13, SLF2, STRAP,
FOXQ1, ENSG00000220267, ENSG00000239238, BSPRY, ROR1-AS1, MIR4672, EIF2S3B, F3, OPN4, ATP5PB, AL049651.2, AC144450.1, AL139412.1, MARS1, RGS4, CPVL-AS2, SMG1P3, NLGN1, KRTAP10-2, ZC3H18, ZNF652-AS1, RNU4-58P, SNORA67, AC011005.4, HACL1,
RPS27P30, SRPRB, TPP1, NICN1, RN7SL68P, AC078909.1, ZNF501, DNAAF11, RNF167, FRS3, RIMS2, AC138207.1, SPICP4, GREB1L-DT, AC109322.1, PLA2G3, C15orf40, SGSM1, ING5, HPD, GUK1, TIMM23, KIR3DP1, ENSG00000237130, CLEC16A,
RNU7-45P, DDX50, ENSG00000271109, FAM86B2, RAB4B, AP001160.3, LINC01152, LDB3, RPPH1, AP000785.1, LINC02043, CDK18, ENSG00000216621, LOC124902081, ZNF43, ENSG00000242990, SERHL2, SKP2, LOC124903372, LOC100420247, SDHA, TFG, NABP1, RALGPS1, ADAM19,
ENSG00000237990, LOC124906148, ENSG00000253920, ENSG00000240050, UAP1L1, DENND11, HACE1, MMP23B, ENSG00000267014, PSMD14-DT, NUDT22, AL162274.1, GCK, ENSG00000251342, FGL1, THAP3P1, DAZAP1, TRAV6, SDSL, NUGGC, NRXN1, SLC35E4, ENSG00000251445, GPRIN3, ENSG00000254314,
GPM6A, ENSG00000260650, ENSG00000254328, CCDC6, RPS4XP5, CFAP144, TNS1-AS1, EXO1, ENSG00000279343, AC005828.4, SNORD18A, AC009630.3, MAGEA1, ABCD2, ENSG00000225701, NSRP1P1, RRAS2, SLC45A2, RNU6-367P, RNF182, LRRC8C, GAS6, CDC37L1-DT, LARP6, ENSG00000261514,
EFCAB10, C3, UBE2O, RNU6-168P, ENSG00000257839, AC016773.1, FAM43A, RPL21P13, ZNHIT2, LOC100418885, PML, ENSG00000235489, LIN37, AP3M1, ENSG00000182814, ENSG00000279300, ATL2, OR12D3, MIR7976, CYMP, NETO2, MTND6P11, CIPC, NDUFC2-KCTD14, ATP8B1,
CLEC12A, AC078880.4, LPIN2, DTL, NBPF21P, CERK, ENSG00000237705, AL033528.2, ENSG00000229211, ENSG00000253917, ENSG00000253434, RPS15AP18, ENSG00000272556, FBXL15, UBE2Q2P1, ZNF124, RNU6-1237P, AC020659.2, ENSG00000251131, LINC02659, RN7SL601P, ENSG00000251298, AC013286.1, SYNPO2L, ASAP2,
ENSG00000237329, ENSG00000283623, EPN1, AC024581.1, LYZL4, AL451069.2, AC024681.2, SET, MIR4795, LINC02650, ENSG00000230084, ABCA13, LOC643014, TMEM50B, DPF3, LIAT1, EXOC2, CRPPA-AS1, HHEX, SLC44A3-AS1, RNA5SP333, LOC124900351, TRAPPC3L, ENSG00000249270, AC013549.4,
AC008705.2, ENSG00000274170, SLC10A7, GLOD5, NEK2-DT, MAP2K5-DT, RABL6, TMEM176A, CFAP263, MIR641, BPNT2, AP000487.2, RNU6-261P, LINC02498, AC109460.4, ICAM4-AS1, STAG2, TRAV36DV7, ENSG00000248461, FAM21EP, RPL21P53, RN7SKP60, C1orf226, RNA5SP146, ENSG00000252868,
KIAA1755, TBX5-AS1, ETF1, BCL2A1, AKAP11, COP1, LL0XNC01-250H12.3, ENSG00000250349, MAN1A2, TLCD2, BCL2L12, INVS, CELSR3, NOM1, CCDC93, AC079799.1, CDH17, CXXC4-AS1, NR6A1, ITM2A, TMTC4, ENSG00000254678, ENSG00000223745, VIPAS39, ENSG00000233264,
SEMA3D, INTS15, ENSG00000267532, TRBJ2-2P, C2orf68, AC108463.2, OR4E1, RNA5SP258, AL109807.1, MIR378A, AC093677.2, ENSG00000239881, IKBKE-AS1, CRYL1, HSD11B2, CCDC158, FLT1, RANBP3L, RN7SL363P, AC022915.3, CDH23-AS1, PIGP, ZNF627, AC073569.3, AL137060.3,
AC005041.3, LINC03189, ETFB, RUBCN, THOC7-AS1, RAB5C, PACSIN1, NAT1, LOC124900431, TTLL10-AS1, NKX1-2, TBX3-AS1, CALR, RNA5SP344, RS1, FBXW2, PINCR, TRBJ1-2, CCDC125, DROSHA, RAMP1, FGF14-IT1, SNORD20, GSN-AS1, TUSC2,
AC004233.3, NADK, AL390778.2, RN7SL525P, DUSP7, TMEM72, CD24, PHYHIP, MPZ, STAT1, ENSG00000229162, ARF1, TUBG2, TWNK, MIR1208, TCP11, ALG1L10P, ARB2A, B3GNT5, TENT4A, LRRIQ3, PUS1, HSPB8, TSC1, ENSG00000258973,
AC007686.3, AL590438.1, ZNF485, SCARNA13, ENSG00000237659, WDR5B, CEBPZOS, UQCC6, PDE4D-AS1, ENSG00000240652, NEUROD4, ENSG00000272888, SCG2, AC025423.1, PRXL2C, MYH11, TMEM176B, MARVELD3, YLPM1, RIBC2, GRIA2, DENND4C, ENSG00000251569, DOLK, ENSG00000124593,
AC010319.5, PARP11, ATP6V0D2, CYP3A5, SCUBE2, MIR212, CIB2, ENSG00000251357, FKBP11, ZC4H2, AC025183.3, RNF225, RNU6-1078P, NUP107, AKR7L, KLHL10, ENSG00000223725, LOC124900542, AC034223.1, KANK2, ENSG00000231170, NOXA1, DAP3, ENSG00000253227, DHX40,
LINC01607, SMIM30, TBC1D32, LOC105377253, ENSG00000188707, AL121761.1, AIFM2, PUS7L, ENSG00000251235, WDR13, AL109976.1, RPL21P89, MAML1, TAF7, GEMIN2, PELP1-DT, MIR6718, CLIC5, ENSG00000279243, ENSG00000279743, TLN1, LACC1, LAMA2, NBR2, LINC02711,
PPIA, AC025423.4, ACSM1, ENSG00000174680, RAB11FIP3, TMEM8B, PCDH9, ARHGAP32, TEX53, TUBGCP4, NME5, BX539320.1, AC125613.1, GLB1L, RWDD3-DT, AL512274.1, AP3S1, AC005920.1, AL359752.1, FNDC7, AC138360.1, RPS29P31, VIP, SNORD33, ENSG00000258810,
CEBPB, IFNA2, FARS2-AS2, H2BC11, SNORD114-16, ENSG00000231703, TNS1, ENSG00000280251, ENSG00000259357, ZCCHC4, BEX4, MPP3, SLC12A3, PAFAH1B1, GNLY, ENSG00000260445, AL356130.1, ENSG00000183688, PPP2R5D, TMCO1, EMX1, ABCF3, ENSG00000280365, SNORA70, HADHB,
FAM50A, ENSG00000280087, ENSG00000254013, TMEM121B, MCOLN2, PRELID3A, MACROD2, ENSG00000227081, TRAPPC1, CYP2E1, SP3, ENSG00000276892, NKX2-5, ENSG00000255401, DRGX, ANKRD17, KCTD5, NUP35, RPS5, ABCD4, SLC30A1, CEBPA-DT, SBF1, CNIH2, AL513314.1,
ENSG00000279004, DUSP4, AC011511.3, RNA5SP200, INS-IGF2, ADAM28, HRH2, BMP4, LINC01103, SARM1, ZMYND12, M6PR, PRKD3, LINC01586, ENSG00000274740, ENSG00000259409, EXTL3-AS1, FABP4, SYT16, ENSG00000276185, AC138904.3, PLS3, RAB7B, ENSG00000267314, TOP1MT,
IGLV3-7, ENSG00000279123, BRD7P1, LINC02099, ENSG00000226968, MTND3P8, AC009560.1, AL445685.1, ENSG00000274617, DLG4, TEX2, PRSS29P, KIF27, RNU1-44P, LTA4H, PCDHGB1, ZNF843, SMURF1, WNK3, LOC791091, HEXD, AL669970.2, ENSG00000227198, DIAPH3-AS1, ENPP7P8,
CCDC57, VCF1, RNA5SP527, ENSG00000251461, LINC01410, AC087277.1, SLIT2, MANEAL, ENSG00000275084, MIR8055, S100A10, ZBTB34, ENSG00000254798, LINC01784, BPIFB5P, IL4I1, CFL2, IPO9, ACTR8, AC005785.1, ENSG00000249540, RPL23AP16, FBLIM1, AC012065.1, AL049796.1,
AC123595.2, ATP2C2, SPRY4, DDIT4-AS1, ENSG00000261080, AOC2, ENSG00000215296, INKA1, ENSG00000270555, CCSAP, DDX56, IARS2P1, RPS6P12, RN7SKP117, SFSWAP, GTF2H3, SNORD127, ENSG00000255606, CFAP95-DT, VSNL1, RNF139, ELOA2, AC087664.1, AL356310.1, FBXO8,
TNFSF10, AL139099.1, AL359643.2, ENSG00000259899, EIF3A, ALB, LOC105371899, TEAD3, COQ6, NPW, BRI3BP, EZH1, AC129510.2, LRRC63, VPS26BP1, LRIG2, LINC02579, CFAP61, LINC01315, EIF2S1, ENSG00000230156, H2AC1, AC112907.3, AC026585.1, RPL4,
CLCA4, HERC1, B4GALT7, AL021707.6, MIR193BHG, ZC3H10, ENSG00000235549, HCG18, TENT4B, GRWD1, HMGB3P27, FAM153CP, CSMD3, ENSG00000130201, ENSG00000251450, NPRL2, ZMAT3, LINC01781, LMF2, ENSG00000249307, SFXN1, AL691403.2, ENSG00000215154, RNA5SP392, BISPR,
FLAD1, LINC00972, ENSG00000214106, ENSG00000231188, WDR20, AC068205.2, AL133268.3, AC084262.1, VTI1A, RN7SL624P, ENSG00000249838, RPS27P5, ENSG00000223828, ALG14, LRRK1, HDGFL3, RGMA, CCDC15, ENSG00000280291, STARD5, HLX, KPRP, RPS20P28, AC016999.1, ZSCAN30,
ENSG00000233825, CACNA1G-AS1, ENSG00000230216, RB1-DT, HBB, SELENOH, PTGFR, ARSA, ZFC3H1, CYTH2, HEY2-AS1, ENSG00000232879, MAML2, LOC107984643, ENSG00000232505, DHDDS, ZNF710-AS1, CCDC102B, LIX1, AC008569.1, ZNF319, GRID1-AS2, CTNNAL1, NOCT, PARVB,
TNNI3, MAP3K5, SPRR3, SHISA2, KRT6B, MIR4790, AC011498.2, ENSG00000261077, PLSCR1, ENSG00000257489, ZCCHC2, ZNF20, CSE1L-DT, GFM1, RBM6, MIR6737, RN7SL299P, AC103853.2, PSMD14, AL590822.1, ENSG00000235522, RNF139-DT, ZNF589, SERPINA12, DLGAP3,
ZNF799, PCNT, TRAV12-1, MTNR1A, CCDC85C, TTL, AC112721.2, ANKRD42, ZNF442, ATP5PDP1, ENSG00000236555, SEH1L, SYS1-DBNDD2, ENSG00000278852, IRF2, ENSG00000223734, KIAA2012-AS1, UGDH-AS1, AC106864.1, ABHD11, NANOS3, PHGDH, FUCA2, ENSG00000223679, MTCO1P39,
ENSG00000225413, ENSG00000256210, ANKRD28, ENSG00000234206, TIMP1, AC007327.2, SIRT6, LOC101927344, FAM221B, AKT1S1, ENSG00000227432, LOC107985432, RNU6ATAC, SHROOM2, AGT, ACO2P1, RNU6-1028P, THOC6, UBE2A, IFI27, MAP7D2, IGLV3-21, APOLTP, ENSG00000249572, LINC03007,
LAMC2, RAB6A, ENSG00000229400, ACSBG1, AC108449.1, NORAD, MYBL1, TSEN2, HSD17B1-AS1, NFKB2, SSTR5, HLA-DQA1, PANK2, CSTA, ENSG00000211673, SNORD15B, RNA5SP471, ENSG00000228289, PPIB, MYCL-AS1, DSEL-AS1, COMMD7, GID8, CCDC149, ING2-DT,
LINC02443, ACACA, AL161757.5, IQSEC3, BET1L, CYP2U1-AS1, AC119800.1, LOC124900175, ATP8B5P, NCKAP5L, CYP4F12, ENSG00000251627, CALCRL, HNRNPA1P49, RBM17, MED7, SGCB, NIPAL2, ARSL, ACAA2, CD300LD-AS1, LAMTOR5, ENSG00000282897, AP000317.1, ENSG00000224441,
FLT3LG, MTCO2P12, RNU6-1331P, LINC01072, RPL31P2, RAB4A, AL391422.3, ENSG00000259315, ENSG00000282682, RPL31P59, RABEP1, TBCA, ENSG00000236928, ENSG00000235432, AC007384.1, ENSG00000248977, ENSG00000280776, AL591178.1, LOC124901048, IGHV5-78, WIPI1, JAKMIP2-AS1, FBXO38, CCL7, GPR52,
UBE2Q2, DNAL1, LOC101928417, MKX, AC100778.3, LINC01322, LOC101928093, AC068014.1, HEPHL1, SMDT1, RPL13AP13, ENSG00000280432, KRTCAP3, TEN1-CDK3, AC015563.1, COA6-AS1, ENSG00000279708, ESRRA, TMEM278, TAF6, RN7SL530P, SATL1, RPS27P27, AC084757.2, ENSG00000235813,
MCM3, CISD3, EPHA2, PCOLCE2, GLRB, TMEM165, AC025287.2, VSTM2B, ZNF232-AS1, ENSG00000226804, CCR4, DUTP4, ENSG00000254924, ENSG00000230313, CATSPER1, NDUFB5, RNU7-40P, ENSG00000213133, ENSG00000271220, ENSG00000229922, ENSG00000228135, RPS24P12, LY75, SIX2, AC021733.2,
ENSG00000100101, A4GALT, ETNPPL, ENSG00000272981, TMEM126B, CD46P1, SF3A2P1, COL11A2P1, PTGER3, BCCIP, OR13K1P, RPL7P30, HIF1A, HTATIP2, MOK, ZNF664, ACOX1, ENSG00000226666, UBLCP1, RBM33, GVQW3, ENSG00000230091, YPEL4, AL049629.1, COL6A6,
IL12A-AS1, LINC01159, GPR137C, PROSER1, OBSCN, AC136475.4, TTC21A, RPS20P20, TESK2, AC003988.1, DMTF1, DNAH1, AL606519.1, ENSG00000280221, ENSG00000213016, ZNF28, AL121790.1, ENSG00000249367, WSCD1, TOMM40, SLC23A1, HDIP1, LARP1, ENSG00000230124, AC090970.2,
MIR1293, CCDC112, ENSG00000232115, MSANTD3-TMEFF1, TRIP10, ATP5F1C, ENSG00000260537, ENSG00000280062, ZDHHC8BP, C1QTNF1, ARID5A, LIN52, POLD1, RNU6-173P, ENSG00000236442, STXBP3, PKD2L1, ENSG00000278586, BX072579.1, CHLSN, ARHGAP9, SETD2, HECW2, CACNG8, OLFML3,
TMPRSS9, TSPAN9, TRIM16, ENSG00000278217, AC068993.2, C2orf92, DHX37, RPLP0P6, GASK1A, ENSG00000004866, ENSG00000260302, CENPS, TIRAP, SYK, GABRA5, ENSG00000277188, ENSG00000258741, LDOC1, VOPP1, MIR1268A, LINC00339, AC083801.2, KMT2C, AC027373.1, RPL23AP34,
H2AZP5, LOC100289518, AL929236.1, UNC93B1, SH3D19, DHX58, ENSG00000267654, ELAVL2, ENSG00000260152, ENSG00000224415, NDST4, ELN, ANKRD20A5P, RPL15, PSKH2, ENSG00000229658, COX6A1P6, BAK1, LOC100288637, GET1P1, RBMX, NTN3, LOC112268032, GOLIM4, RSPH1-DT,
PPT2-EGFL8, CHRNA4, TBC1D12, SLC4A10, ENSG00000224896, LINC01778, RN7SL797P, TMEM191A, F2RL3, IL10RB, RADIL, ENSG00000243766, ARL15, MDGA1, MTND1P6, P2RY2, OAZ3, TMEM114, COPS8, PLP1, DHRS12, RNU6-885P, TRBV28, ENSG00000255035, RN7SKP252,
RHPN2, GNB1, SYCE1L, ENSG00000270997, RPS15AP12, AC084346.1, HTR3E, CAPN2, UHRF1, SLC41A1, SNORA31B, ENSG00000214222, RUMY1, MRGBP, ENSG00000215800, FKBP4, MTHFS, MRPS7, AC137630.2, AC048387.1, AC026471.4, PLEKHA8P1, ENSG00000276388, AF279873.3, ECHS1,
RPL31P37, ENSG00000270812, ENSG00000268849, EXPH5, FAM193A, HCG15, HNRNPMP2, MIR1273C, ENSG00000275784, PAEP, TGFBI, ANKRD6, ENSG00000217643, ENSG00000199927, NFATC2IP, UBOX5-AS1, CLMB, UQCRB, AC008852.1, ENSG00000259910, ESRP1, ENSG00000226987, AL162311.3, GSG1L, ENSG00000253186,
AL512625.2, NUDCD1, ENSG00000263154, ENSG00000263366, COX10, MAP3K21, RNU6-144P, RNU6-1066P, AP000355.1, PRKCB, ENSG00000283653, GLIS3, RNU6-46P, AC005519.1, CHID1, ENSG00000273721, TRIP11, ENSG00000279119, AF186192.1, SUPT20H, ENSG00000243993, LHX2-AS1, MYO1H, AQP3, KREMEN1,
PPIAP63, RAC3, ING3, PPIAP37, TMEM182, CPO, RN7SL213P, SNORD96B, AURKA, ENSG00000255093, MIR5195, ENSG00000253348, LCA5, FAT1, LINC00301, ACTR3-AS1, SGCA, PALS1, ENSG00000250914, LRFN4, ENSG00000248807, MIR4525, SEMA3G, AC008906.2, IGHV3-50,
MMD, VPS50, RIOK1, ENSG00000270811, RAF1, LINC00857, MARCHF3, TANGO2, COPG2, USP19, SLC20A2, AL133453.1, AL022328.1, CHIC1, MRPS9, ZNF567, ENSG00000227203, LOC124900235, LOC124905012, GK, ENSG00000220130, ENSG00000261804, CASKIN2, ELMO2, TBR1,
PGAM1P5, ENSG00000279600, PODXL, AFDN, C7orf25, ENSG00000236021, ENSG00000259712, MISO1, AC010327.5, ENSG00000250159, PCSK6-AS1, BTBD2, ENOX1, NCAPH, ACP5, AC009754.1, LHX6, AC104794.3, ZNF736, NEMP2-DT, SPSB1, LINC00957, C3orf62, ENSG00000253364, ENSG00000248235,
NPNT, LOC107986178, SPATA21, ENSG00000228195, ZBED8, CARD9, TAF1B, ENSG00000258655, PHLDA2, POLDIP2, AC087362.2, AC010735.2, AC008676.1, AC068831.6, VSTM2L, ENSG00000223006, ENSG00000274259, ENSG00000226668, OR5F1, FBXO15, TCN2, SIRPG, OR2A7, TM9SF2, ABHD14A-ACY1,
CDC27, ENSG00000186301, ANKRD40CL, ENSG00000248521, ENSG00000276109, ADD2, ZNF155, AC010761.5, NUCB1-AS1, ENSG00000244541, ENSG00000269945, LAT, LOC101928516, ENSG00000240869, ASB5, SREK1IP1P2, MGAT4A, RPL7AP58, NEK4, FAM86EP, PON2, MIR4482, TMEM105, SPACA7, LRFN2,
CARHSP1-DT, C16orf95, ENSG00000225486, GUSBP12, MTCYBP4, DPH5, RNU6-564P, FAM66B, APOBEC1, RELN, MIR6126, PREP, ABR, ENSG00000216378, AL139280.1, ENSG00000224825, UBE2I-AS1, MBD6, MARF1, UBR5, AC104365.3, CYFIP1, APELA, ENSG00000236354, HID1,
ENSG00000255568, SETP11, RNU6-884P, AIMP1, TAS1R1, HSPE1-MOB4, ENSG00000199480, EDEM2, CEND1, AC009269.4, RNVU1-14, ENSG00000213148, ENSG00000259381, SYNCRIP, ENSG00000224535, NOSTRIN, VAX2, TLR4, AC074031.1, AC096736.2, LAT2, HAGLR, MIR337, ENSG00000221990, LINC02875,
ENSG00000255221, SESN2, DDIT4L-AS1, BNIP3P11, ENSG00000201510, ENSG00000228829, FAM13B, PARD3B, RNU6-634P, CAPN3, ZC3H4, AC010198.1, ENSG00000277986, NAGK, AC006947.1, XPNPEP3, LUC7L, MCPH1-DT, EXOSC4, ENSG00000271322, NHLH2, OR51G1, MIR8059, ENSG00000249755, AL137796.1,
FUT6, SPANXB1, ENSG00000215349, C1QTNF2, CREB3L4, HS3ST2, FSAF1, KANSL3, MBNL1, ZNF329, TUBB6, DMRTA2, ACSM3, RPL37P13, METAP2, UBE2N, WWP1-AS1, NOL7, CTIF, AC005703.1, AC133552.5, ENSG00000272916, MIR6759, TIMM10B, CSNK1G2,
RNA5SP299, GRK3-AS1, ENSG00000259053, SULT2B1, RNU6-143P, HLF, HPDL, CDC42EP5, SDAD1, RNF25, GPC1, RAB39B, LOC283299, ZNF844, DLL4, HNRNPLL, ISOC1, DUS2, IGKV1D-43, AL645608.8, ZNF607, ENSG00000223544, LOC124902860, ENSG00000233547, ATAD2B,
AL008723.2, RNF32-DT, ENSG00000262777, ZNF521, AC104506.1, COPB1, IL15, SAXO3, RNF144A, ENSG00000260101, PGGHG, NUP37, ELSPBP1, SLC46A1, GPR173, RAB27B, ARHGAP5, ENSG00000271741, MIR4438, AC091045.1, HMGN1P10, AL590705.1, FIZ1, CBFA2T3, MRPS17,
CXXC5, MIS18BP1, ENSG00000237139, RNU6-1213P, ENSG00000252139, GRIK5, ENSG00000256292, ENSG00000283156, SNX7, ENSG00000214455, CXCR3, HEXA, MID1, AC016027.1, RRAGC-DT, MIR609, TPMT, SH3PXD2A-AS1, CSGALNACT1-AS1, DNAJA2, EXOG, DNAJC9, ENSG00000254104, IGHEP2, AC233309.1,
PPP4C, RNU2-72P, TRIM68, TMA7, ENSG00000279617, PCMT1, AC243829.2, GSK3A, GLRX5, RN7SL419P, HOXB13, FOXI1, YAP1, SORBS3, AOC3, SLC38A3, SP5, GPAT2P2, SKP1, ENSG00000258769, RPS3AP6, KCNJ2, ZNF763, MBOAT7, ENSG00000252438,
KLK1, AC148477.2, TBPL1, TRIM38, SNX10-AS1, RPL35, MIR7974, ENSG00000213433, MEOX1, LINC01886, ENSG00000269021, ENSG00000271370, SORT1, AP001099.1, SLC25A15, MZT1, NUP205, ENSG00000263884, COA7, BCAN, ANGPTL8, SHROOM4, RN7SKP82, AC127496.2, LOC102724023,
ENSG00000254952, ARFIP1, TRAF5, ADCY6, PCID2, PRICKLE2-AS3, AL021578.1, BAG5, ZNF649, FAM168B, PTPRB, RNU6-440P, ENSG00000225402, SMIM19, RNU2-59P, MAGOHB, ZBTB44, TUSC3, LINC02093, PRR15L, AL139246.4, ZNF331, TGFB2, ENSG00000217897, PRKN,
ZNF383, ENSG00000248101, SPARC, ENSG00000235214, GULP1, ZNG1B, ENSG00000250290, ENSG00000256826, ENSG00000246250, H2AX, ENSG00000266955, AC010997.3, SIX5, SNORA78, CDKL4, ENSG00000250346, NXF1, LINC00658, RN7SL688P, THOC1, CHCHD10, PPP1R14A, ENSG00000224897, ENSG00000235554, LCT,
MTERF3, CDK6, ZNF493, ZNF295-AS1, CST6, COMMD5, CSN2, TMEM14B-DT, LHX2, ENSG00000226239, NIBAN2, CHMP2B, AL022724.2, HSD11B1-AS1, ZNF576, CAPG, MIR4449, ENSG00000277542, TMEM210, FCHSD2, VASN, ADGRL1, MIR485, LMX1B, DNMBP-AS1,
SUSD1, ENSG00000218283, PDE8A, TP53BP1, AC074050.2, ENSG00000273155, AC008147.1, ZNF66, ANXA2, GPAA1, CASP6, ENSG00000274346, SLC22A15, WNT5A-AS1, RASAL2-AS1, ZNF175, VILL, STOM, ENSG00000279791, MT3, LOC100128052, TMEM108, NQO1, DNAJC14, LOC389602,
EGLN3, ZNF425, ARHGAP19-SLIT1, MIR3646, LOC124900378, ATXN7, ENSG00000254985, AC090679.2, RPL37P18, AKAP19, ENPP3, RPL37A-DT, MIR6765, RPLP0P10, ENSG00000236698, AC104521.1, LOC101927588, GDF15, AATBC, FBXO28, PCDHAC2, RN7SL369P, ENSG00000272734, PGS1, MAP3K19,
LY9, ENSG00000279742, PAQR4, NXPE2, ENSG00000259763, DNAJB5, ENSG00000256350, ENSG00000260669, RPL6P19, LOC105371789, CS, SEMA4B, KIAA0753, ADAMTS12, KRT223P, TRIM4, ENSG00000269547, UQCC5, BEX5, NAV2-AS5, GPD1L, CNTN2, THOC5, AL158151.3, PAQR3,
KRABD2, HAR1B, BMP1, TMEM101, PDRG1, ABLIM2, BGN, AC127537.1, ORM2, ENSG00000259397, NBPF26, SPAG1, BNIP3P18, HBEGF, NEK1, ENSG00000249590, RNU5A-8P, CLASRP, AP004609.1, YIF1B, ENSG00000224324, ENSG00000228323, IRAK1BP1, ENSG00000202415, PRAMEF12,
C1orf53, ATXN7L3-AS1, MRPL37, ENSG00000259595, PRKX, ENSG00000279207, LDHD, DNAAF1, KIF12, MON2, AC009120.5, AC079447.1, ENSG00000260690, ZNF598, ENSG00000276494, PRR23E, ZNF473CR, FES, ARHGAP20, ENSG00000258653, SGO1, DNAJA4-DT, SIPA1, AC079385.3, ENSG00000248015,
SNX30, JCAD, ENSG00000277502, ENSG00000274836, ZNF582, AC245041.2, SNORD99, LOC124909383, CCDC90B, ENSG00000231909, RPL8, LINC01013, USF3, ENSG00000259088, ENSG00000151067, LILRA2, ENSG00000198738, TRPV1, ENSG00000230955, PATZ1, NUP98, AC007100.1, AL109811.1, ENSG00000232504, CD81,
RWDD2B, TUBA1B, ZNF711, ENSG00000228798, AC004832.4, CRCP, AMOTL2, SLC17A9, MCCC2, HOOK3, EFNA1, COX20, BACC1, MSRB3, PLB1, KMT2A, ZBTB40, PRMT6, TMEM141, ENSG00000253823, CD164L2, MIR1229, NPTX2, AC026356.2, IL10,
IL15RA, AL035701.1, AP4M1, ENSG00000268061, AL110292.1, MAN1A1, VAMP2, ENSG00000261226, ENSG00000267165, RNF24, CNOT1, LOC124900446, CDCP2, AC136489.1, RNU6-61P, PCDHB4, ENSG00000279908, ERGIC2, MVD, DECR2, POMK, MUCL1, AC002472.1, AC009093.2, RNA5SP445,
MEIS3, AC011891.2, ENSG00000273088, PURB, ENSG00000187812, PLAU, RPS14, BCAT1, TCHH, LIPA, IFT54, TAOK3, GLYR1, ANP32B, C5orf22, MRPL11, CHODL, LOC124904114, CHCHD2, RNASEH2B, SNORD42B, SRP14P5, GNB4, OR8K3, TRBV7-3,
PCDH15, ZSWIM7, ENSG00000267322, GALT, C15orf62, ENSG00000250609, RSPO3, AL360012.1, NOL3, RBM12B, ENSG00000279713, TSPAN10, ZBTB39, ERO1A, TMED3, AL596442.2, ENSG00000226652, USP40, ENSG00000227621, DEUP1, NECTIN1, RPL23AP77, RNF103, LINC-ROR, GZMK,
SDCBP2-AS1, ENSG00000234076, HKDC1, MYZAP, CTNNB1, NFATC2, VDR, TTC17, Vault, RNU4ATAC14P, PLPP7, ARHGAP31-AS1, EMC1-AS1, KPNA1, KLF4, OSBPL5, MIR874, INMT-MINDY4, NOTCH2, ZFYVE1, ENSG00000237118, MZB1, TNPO2, PHEX, HIF1AN,
IFT81, DDX51, FAM110B, TMEM191C, AC009088.2, NAT9, SMPD4, EBI3, AL357315.1, IBTK, AC004522.3, LINC01169, ENSG00000279945, PRSS56, CAPN15, TRIM69, AC012668.2, ENSG00000186493, RNU6ATAC22P, NOMO3, CFAP65-AS1, TBC1D15, LTO1, MLH1, AHCYL2,
ENSG00000231920, ABCC5, OR7G2, AC092807.2, AMMECR1L, SUMO2P19, ENSG00000236591, LINC01381, PHF8, AP003059.2, MTFR2, NKAIN4, MDFIC, ELOVL5, LINC02112, MIR4634, HOXB5, CBLN1, SPOCK2, ESM1, NANS, CD28, SLC20A1, TMEM37, DPYD,
CCDC106, TRIM50, MYH14, SETDB2, TUBBP6, YTHDC2, AL138966.2, ENSG00000258507, ENSG00000282834, ENSG00000224321, OR51F3P, MIR933, RPS12, ENSG00000272741, EEF1G, RNU5B-1, LOC124906892, ENSG00000280603, RASGRP4, AMH, ALKAL1, RPL17P30, ENSG00000259279, ANKRD36C, ENSG00000278797,
ENSG00000256222, RNU6-605P, PITPNC1, EEF2KMT, ENSG00000231764, OR1F12P, ZC3HAV1L, LINC01647, AC010768.4, ISLR2, PHOSPHO2, LOC101927608, LRRC43, ENSG00000213539, LINC00937, ENSG00000272896, IGLV5-37, PFDN2, PKHD1-AS1, CDC42EP1, NUDT11, TLCD1, TMED2, TUBB4B, LINC01449,
ELF4, ENSG00000226860, GP2, LOC124907880, HIC1, C14orf119, AC006111.1, BLCAP, RNU6-169P, ENSG00000176700, DTHD1, PHKA1, RNA5SP157, ZNF41, ENSG00000253908, AC114401.1, PRPSAP2, MIR548T, AC006238.1, AC135782.3, HDAC9, ZNF749, H2AC17, AC005013.1, RNU6-762P,
SNORD115-6, NEDD1, AL807761.3, EP400P1, EIF2B4, ENO2, SLC52A2, FAS, TGM3, YRDC, C1orf74, DPF2, ENSG00000213036, GPR75-ASB3, SYNE4, CDK5R2, TRBJ2-7, ENSG00000229201, RNU6-45P, MTIF3, PCDHB10, DMRT2, ENSG00000224195, ENSG00000253784, RNF122,
TRIM2, AC093388.1, ADIPOR1, PLEKHM3, ANAPC4, TTC12-DT, GTF3C2-AS2, AL049840.4, GRASLND, DYRK2, IKZF3, ENSG00000229299, LRP8, BRD7, TNKS2, SRRM1, AL590068.1, MROH2A, ENSG00000270443, ZNF184, ENSG00000283430, CBR3-AS1, ENSG00000283187, CORO7-PAM16, ARRDC5,
INSYN2B, MBNL2, HIKESHIP2, AC022558.2, ENSG00000274269, OCA2, NCKAP1L, NDUFB7, MIR4435-1, ENSG00000230647, ENSG00000182621, SERPINB1, RPS23P5, ENSG00000268839, ENSG00000253603, CAPN1-AS1, ENSG00000257520, STUB1, AL512488.1, TENT2, ENSG00000184844, LOC100419932, AC018731.1, AC006449.1, MEFV,
MFF, LINC00302, SUZ12, ENSG00000226046, CST5, RN7SL88P, AL589642.2, TADA1, PGRMC2, ENSG00000225719, ENSG00000269107, RFX5, AC245014.3, FNTB, TAF8, DCLK1, AC048344.4, GEMIN4, ENSG00000206417, ENSG00000264630, ENSG00000251203, HTR3A, TLR9, TBX2, BMP8A,
MT-TL1, PNP, DFFB, BOLA3, PRRC2B, SETBP1-DT, ENSG00000243696, AL109741.3, ELAPOR1, AC013356.2, AL359233.1, C17orf100, NEAT1, ACER3, ENSG00000233542, SNORD4B, ERAP2, NR2C2AP, ENSG00000214301, ENSG00000277460, MOB3C, GOLGA8M, ENSG00000204685, PPARD, LARS1,
KCNQ5-IT1, FBXL4, RXRB, SETD3, SCMH1, YWHAB, ARPIN-AP3S2, FBXO9, PTPRU, ENSG00000263535, SPOUT1, ATAD5, SNW1, GPR155, RAC1, RN7SKP31, PPP2R5C, LOC124904671, MT-TW, POM121L2, VEGFB, METTL2B, HMGXB3, BTBD3, ENSG00000237629
